cervical squamous cell carcinoma cell line
Homo sapiens, Harmonizome dataset TISSUES Text-mining Tissue Protein Expression Evidence Scores

Set type: tissue
Association: protein-tissue associations from automated text-mining of biomedical literature
Measurement: association by text-mining

Genes (223):
OR2AG1, TP53, UBE3A, MRPS28, LIN54, NOL7, BAX, TRIM7, DCAF11, CASP3, CDH1, MMP2, NUP210, ANXA5, FAM162A, CDKN1A, TMCC1, ZMAT3, ATP23, SBNO2, TERT, CA9, GP5, CCND1, MPDZ,
CDKN2A, CCNL1, MMP9, POLR1C, UBE2C, CIP2A, HIF1A, MYBL2, PRKCD, C1QBP, AKT1, CMTM5, SRCAP, H2AX, FAXDC2, DOC2B, BCL2L1, CASP9, CASP8, MDM2, EPB41L3, IFNA1, CCNB1, JUN, IRF1,
AGRN, MTDH, PCNA, KIF15, TADA3, RASSF1, ARL3, YY1, SERPINB4, HOXC5, TDP2, CCNB2, TIMP2, CA10, CLPTM1L, CDK2, PPIB, SUN1, SYNE1, API5, CCNA1, VEGFC, BSG, LRRC38, MPP3,
RASSF2, TOP2A, FANCF, KIFC1, AKAP4, AQP8, HPN, EGFR, SLC52A3, CDK4, SRSF1, ITIH3, MACC1, LIN9, PRDM14, CDC25C, DAP, HACD3, GUK1, IGKV3-20, DNMT1, ST14, TDP1, ATM, SRC,
HGFAC, HSP90B1, SLC2A1, HOXD12, NDRG1, IGHV3-30, WEE1, E2F4, RBBP4, CBX3, CST6, PDIA6, MAL, SCX, MIR107, MAML1, MELK, TSPAN1, ZBTB7A, XIAP, GP6, RAD9A, DUSP3, RCC1, UBE2S,
DPT, CDC27, TIMP1, MCPH1, MMP25, ECT2, STAT3, MCM7, RRM2B, AKR1C3, STAT1, RB1, SLC12A7, ILF3, ETV4, KRT10, CDC25A, RAPH1, NOTCH1, HLA-B, QPCT, RAB10, HK2, ALPG, ALPL,
ALPP, TNF, TSPO, NFKBIA, DEFB4A, AURKB, LGALS7B, EPS8, NUCLEOLIN, HOXC8, IVL, FHIT, MZF1, LCN2, CHFR, PARP2, HINT1, NEDD9, TRAF5, ABCC5, SLC12A6, RAB5A, PAX1, HSP90AA1, KLRK1,
AHRR, E2F5, FN1, FNDC3A, PIAS3, CBARP, HES1, FLT4, BIRC2, KL, PLOD2, SYCP3, PARP1, MMP16, GML, BMI1, MMP7, RAC3, GADD45A, SOX2, RAC1, MDC1, ARHGEF7, GLIS2, SIAH1,
ATF3, DYNLRB1, PLXNB1, SPINT1, MAPK8, CD248, TNFSF10, NF1, BIRC5, GRB10, MIR21, MAPK1, CSTA, XRCC4, BAK1, MICA, CNTLN, PCCA, HMGB2, HOPX, CSPG5, ABCA3, TOP1
